positive regulation of protein localization to cell-cell junction
Macaca mulatta, Gene Ontology annotations

Any process that activates or increases the frequency, rate or extent of protein localization to cell-cell junction.

Identifier: GO:0150107
Parent terms: is a regulation of protein localization to cell-cell junction; is a positive regulation of protein localization
Regulates: positively regulates protein localization to cell-cell junction
Child terms with annotated genes: positive regulation of protein localization to adherens junction (1)
Aspect: biological process
Evidence codes: IEA electronic annotation

Genes annotated directly (3):
- CTNND1 (catenin delta 1): involved in, IEA
- DSG2 (desmoglein 2): involved in, IEA
- PECAM1 (platelet and endothelial cell adhesion molecule 1): involved in, IEA

Further genes annotated to more specific terms (1):
DSG3
